# cortical dysplasia-focal epilepsy syndrome

Organism: Danio rerio
Source: Alliance of Genome Resources disease annotations
Evidence codes: IEA electronic annotation

A brain disease that is characterized by cortical dysplasia, focal epilepsy, macrocephaly, and diminished deep-tendon reflexes that has material basis in autosomal recessive inheritance of homozygous or compound heterozygous mutation in the contactin associated protein like 2 (CNTNAP2) gene on chromosome 7q35-q36.

Associated genes (2):
- cntnap2a (contactin associated protein 2a): implicated via orthology, IEA based on CNTNAP2 (Hsa), Cntnap2 (Mmu)
- cntnap2b (contactin associated protein 2b): implicated via orthology, IEA based on CNTNAP2 (Hsa), Cntnap2 (Mmu)

Identifier: DOID:0090130
Synonyms: CDFES; CDFE syndrome; PITT-HOPKINS-LIKE SYNDROME 1
Parent terms: is a autosomal recessive disease; is a Pitt-Hopkins syndrome
